Organism: Homo sapiens
Source: MSigDB C2, Enrichment Map gene sets

Genes (11):
ANXA1 RELA NPPA PIK3R1 CALM1 NR3C1 PIK3CA NFKB1 CORIN ADRB2 GNAS

Pathway: BIOCARTA_GCR_PATHWAY
